Organism: Macaca mulatta
Source: Gene Ontology annotations
Aspect: biological process
Evidence codes: IEA electronic annotation

Genes annotated directly (1):
- WNT3A (Wnt family member 3A): involved in, IEA

GO term: regulation of postsynapse to nucleus signaling pathway
Any process that modulates the frequency, rate or extent of postsynapse to nucleus signaling pathway.
Identifier: GO:1905539
Synonyms: regulation of postsynaptic signaling to nucleus
Parent terms: is a regulation of signal transduction
Regulates: regulates postsynapse to nucleus signaling pathway
